cellular bud membrane
Candida albicans SC5314, Gene Ontology annotations

The portion of the plasma membrane surrounding a cellular bud.

Identifier: GO:0033101
Synonyms: cellular bud plasma membrane
Parent terms: is a cellular anatomical structure; part of plasma membrane; part of cellular bud
Aspect: cellular component
Evidence codes: IDA direct assay

Genes annotated directly (2):
- FMP45 (Fmp45p): located in, IDA PMID:21115741
- PHR1 (Phr1p): located in, IDA PMID:21601645
